# vacuole-mitochondrion membrane contact site

Organism: Schizosaccharomyces pombe
Source: Gene Ontology annotations
Aspect: cellular component
Evidence codes: ISO sequence orthology

A zone of apposition between the vacuolar membrane and the mitochondrial outer membrane, important for transfer of lipids between the two organelles.

Genes annotated directly (2):
- mnr2 (vacuolar CorA family magnesium ion transmembrane transporter Mnr2): is active in, ISO
- vam6 (guanyl-nucleotide exchange factor Vam6): is active in, ISO PMID:2987072

Identifier: GO:1990816
Synonyms: vacuole and mitochondria patch; vCLAMP
Parent terms: is a organelle membrane contact site
